Arcobacter nitrofigilis DSM 7299: curated Gene Ontology annotations
Source: UniProt-GOA
Evidence codes: ISS sequence or structural similarity

glycerophosphodiester phosphodiesterase activity (molecular function, GO:0008889)
- gpdQ (Probable glycerophosphodiester phosphodiesterase GpdQ): enables, ISS
